Organism: Sus scrofa
Source: Gene Ontology annotations
Aspect: cellular component
Evidence codes: IEA electronic annotation; ISS sequence or structural similarity

Genes annotated directly (2):
- TMCO1 (transmembrane and coiled-coil domains 1): part of, ISS
- WDR83OS (WD repeat domain 83 opposite strand): part of, IEA; ISS

Genes annotated directly: part of, IEA (5):
CCDC47, LOC100626015, NCLN, TMEM147, RAB5IF

GO term: multi-pass translocon complex
A protein complex that mediates the insertion of multi-pass transmembrane proteins into endoplasmic reticulum (ER) membrane. Substrates enter via the lateral gate of the Sec61 translocon. The complex comprises the GEL subcomplex (composed of RAB5IF/OPTI and TMCO1), the BOS subcomplex (composed of NCLN/Nicalin, NOMO and TMEM147) and the PAT subcomplex (composed of WDR83OS/Asterix and CCDC47).
Identifier: GO:0160064
Synonyms: MPT complex
Parent terms: is a ER membrane insertion complex
